negative regulation of G2/MI transition of meiotic cell cycle
Sus scrofa, Gene Ontology annotations

Any signaling pathway that decreases or inhibits the activity of a cell cycle cyclin-dependent protein kinase to modulate the switch from G2 phase to MI phase of the meiotic cell cycle.

Identifier: GO:0110031
Parent terms: is a regulation of G2/MI transition of meiotic cell cycle; is a negative regulation of meiotic cell cycle phase transition; is a negative regulation of cell cycle G2/M phase transition
Regulates: negatively regulates G2/MI transition of meiotic cell cycle
Aspect: biological process
Evidence codes: IBA biological aspect of ancestor

Genes annotated directly (3):
- PDIK1L (PDLIM1 interacting kinase 1 like): involved in, IBA
- PKMYT1 (protein kinase, membrane associated tyrosine/threonine 1): involved in, IBA
- STK35 (serine/threonine kinase 35): involved in, IBA
